Organism: Homo sapiens
Source: TargetScanHuman 8.0
Method: default predictions from seed matches in 3' UTRs; a lower score predicts stronger repression

Cumulative weighted context++ score -0.4 or lower (15):
LCMT2 HOXB4 EMX2 ID4 H3-3B GLCCI1 SKAP2 SYNGR3 PROX2 PAOX TOX3 FP15737 ATP6AP2 ABHD13 PCED1A

Score from -0.4 to -0.2 (41):
FBXO30, TLCD2, CNOT4, LMOD3, STOX2, SMUG1, CANX, AK4, TMOD2, CNPY4, BSND, ZBTB5, CALCOCO1, PLD1, GINS2, SPRED1, MPZL1, SCN2B, TRIQK, LEP, U2AF2, PRKAR1A, PPP1R12C, S100PBP, ZMYM4,
FTCD, YPEL2, PCBD2, MOCS2, CWC25, SPPL3, MOSPD1, TXK, PDCD7, KLF3, KITLG, MRS2, AC174470.1, MTMR3, NEGR1, TPD52

Score weaker than -0.2, or not scored (131):
- AAK1 (AP2 associated kinase 1)
- AC074091.13
- AC093802.1
- AC104472.1
- ACSBG1 (acyl-CoA synthetase bubblegum family member 1)
- AGO1 (argonaute RISC component 1)
- AHCY (adenosylhomocysteinase)
- AMD1 (adenosylmethionine decarboxylase 1)
- ANXA11 (annexin A11)
- ARMCX3 (armadillo repeat containing X-linked 3)
- ATG14 (autophagy related 14)
- BMAL2 (basic helix-loop-helix ARNT like 2)
- BMP8A (bone morphogenetic protein 8a)
- BMP8B (bone morphogenetic protein 8b)
- BTG1 (BTG anti-proliferation factor 1)
- C15orf32 (chromosome 15 putative open reading frame 32)
- CAMK2G (calcium/calmodulin dependent protein kinase II gamma)
- CAMK2N1 (calcium/calmodulin dependent protein kinase II inhibitor 1)
- CAND1 (cullin associated and neddylation dissociated 1)
- CCDC171 (coiled-coil domain containing 171)
- CDH2 (cadherin 2)
- CDK13 (cyclin dependent kinase 13)
- CEP85 (centrosomal protein 85)
- CFAP141 (cilia and flagella associated protein 141)
- CHST7 (carbohydrate sulfotransferase 7)
- CTNNB1 (catenin beta 1)
- DCAF12 (DDB1 and CUL4 associated factor 12)
- DIS3 (DIS3 exosome endoribonuclease and 3'-5' exoribonuclease)
- DNAJB5 (DnaJ heat shock protein family (Hsp40) member B5)
- DRC5 (dynein regulatory complex subunit 5)
- ELOVL1 (ELOVL fatty acid elongase 1)
- EMSY (EMSY transcriptional repressor, BRCA2 interacting)
- EPG5 (ectopic P-granules 5 autophagy tethering factor)
- EPHA4 (EPH receptor A4)
- EXT2 (exostosin glycosyltransferase 2)
- FAXC (failed axon connections homolog, metaxin like GST domain containing)
- FBXO3 (F-box protein 3)
- FGD4 (FYVE, RhoGEF and PH domain containing 4)
- FHL5 (four and a half LIM domains 5)
- FREM2 (FRAS1 related extracellular matrix 2)
- FUT8 (fucosyltransferase 8)
- GMEB1 (glucocorticoid modulatory element binding protein 1)
- GOSR1 (golgi SNAP receptor complex member 1)
- GPR156 (G protein-coupled receptor 156)
- GTF2I (general transcription factor IIi)
- HEMK1 (HemK methyltransferase 1, mitochondrial release factors N(5)-glutamine)
- HM13 (histocompatibility minor 13)
- HNRNPA1 (heterogeneous nuclear ribonucleoprotein A1)
- HSPA5 (heat shock protein family A (Hsp70) member 5)
- IL6ST (interleukin 6 cytokine family signal transducer)
- IPO9 (importin 9)
- ITPKB (inositol-trisphosphate 3-kinase B)
- KAZALD1 (Kazal type serine peptidase inhibitor domain 1)
- KBTBD11 (kelch repeat and BTB domain containing 11)
- KCTD16 (potassium channel tetramerization domain containing 16)
- KLF12 (KLF transcription factor 12)
- KPNA4 (karyopherin subunit alpha 4)
- MAPK1 (mitogen-activated protein kinase 1)
- MAPT (microtubule associated protein tau)
- MED1 (mediator complex subunit 1)
- MINDY2 (MINDY lysine 48 deubiquitinase 2)
- MLEC (malectin)
- MMD2 (monocyte to macrophage differentiation associated 2)
- MRPS23 (mitochondrial ribosomal protein S23)
- MTCH2 (mitochondrial carrier 2)
- NAT10 (N-acetyltransferase 10)
- NFYA (nuclear transcription factor Y subunit alpha)
- NMUR1 (neuromedin U receptor 1)
- NRAS (NRAS proto-oncogene, GTPase)
- NTN1 (netrin 1)
- PARP2 (poly(ADP-ribose) polymerase 2)
- PAX6 (paired box 6)
- PDE3B (phosphodiesterase 3B)
- PDIA3 (protein disulfide isomerase family A member 3)
- PDK3 (pyruvate dehydrogenase kinase 3)
- PFKM (phosphofructokinase, muscle)
- PHF20L1 (PHD finger protein 20 like 1)
- PHKA2 (phosphorylase kinase regulatory subunit alpha 2)
- PIMREG (PICALM interacting mitotic regulator)
- PITPNA (phosphatidylinositol transfer protein alpha)
- PRKAA2 (protein kinase AMP-activated catalytic subunit alpha 2)
- PRMT6 (protein arginine methyltransferase 6)
- PRRX1 (paired related homeobox 1)
- PSMB5 (proteasome 20S subunit beta 5)
- PSMB9 (proteasome 20S subunit beta 9)
- PSMF1 (proteasome inhibitor subunit 1)
- PSPC1 (paraspeckle component 1)
- PTPRG (protein tyrosine phosphatase receptor type G)
- PTPRM (protein tyrosine phosphatase receptor type M)
- RACK1 (receptor for activated C kinase 1)
- RALGPS1 (Ral GEF with PH domain and SH3 binding motif 1)
- RC3H1 (ring finger and CCCH-type domains 1)
- RCHY1 (ring finger and CHY zinc finger domain containing 1)
- SEL1L (SEL1L adaptor subunit of SYVN1 ubiquitin ligase)
- SH3PXD2A (SH3 and PX domains 2A)
- SLC25A37 (solute carrier family 25 member 37)
- SLC39A13 (solute carrier family 39 member 13)
- SLCO3A1 (solute carrier organic anion transporter family member 3A1)
- SLF1 (SMC5/6 complex localization factor 1)
- SOCS7 (suppressor of cytokine signaling 7)
- SOX4 (SRY-box transcription factor 4)
- SP2 (Sp2 transcription factor)
- SRCAP (Snf2 related CREBBP activator protein)
- ST3GAL6 (ST3 beta-galactoside alpha-2,3-sialyltransferase 6)
- STK40 (serine/threonine kinase 40)
- STUM (stum, mechanosensory transduction mediator homolog)
- SYT11 (synaptotagmin 11)
- TAGLN2 (transgelin 2)
- TAT (tyrosine aminotransferase)
- TEAD1 (TEA domain transcription factor 1)
- TFDP2 (transcription factor Dp-2)
- TFRC (transferrin receptor)
- TLR4 (toll like receptor 4)
- TNC (tenascin C)
- TNIK (TRAF2 and NCK interacting kinase)
- TPRG1 (tumor protein p63 regulated 1)
- TUT4 (terminal uridylyl transferase 4)
- UBE2Z (ubiquitin conjugating enzyme E2 Z)
- UPP2 (uridine phosphorylase 2)
- USP37 (ubiquitin specific peptidase 37)
- USP49 (ubiquitin specific peptidase 49)
- WAPL (WAPL cohesin release factor)
- WNT8B (Wnt family member 8B)
- XIAP (X-linked inhibitor of apoptosis)
- YY1 (YY1 transcription factor)
- ZBTB10 (zinc finger and BTB domain containing 10)
- ZBTB20 (zinc finger and BTB domain containing 20)
- ZBTB34 (zinc finger and BTB domain containing 34)
- ZDHHC21 (zDHHC palmitoyltransferase 21)
- ZNF281 (zinc finger protein 281)
- ZZEF1 (zinc finger ZZ-type and EF-hand domain containing 1)

microRNA family: miR-668-3p (seed GUCACUC)
Members: hsa-miR-668-3p UGUCACUCGGCUCGGCCCACUAC
